Organism: Danio rerio
Source: ZFIN single-gene phenotypes, by affected structure or process
Aspect: biological process

Genes whose perturbation gives this phenotype (1):
- myd88 (MYD88 innate immune signal transduction adaptor): (decreased magnitude) nc1Tg + CRISPR7-myd88 + CRISPR8-myd88 ZDB-PUB-180418-33

Phenotype: obsolete positive regulation of NF-kappaB transcription factor activity
OBSOLETE. Any process that activates or increases the frequency, rate or extent of activity of the transcription factor NF-kappaB.
Identifier: GO:0051092
Synonyms: activation of NF-kappaB; activation of NF-kappaB transcription factor; NF-kappaB activation
